Relations of Homo sapiens POGZ in MSigDB transcription factor motif sets, through Pathway Commons

POGZ has its expression controlled by ALX1; ATF2; CREB1; ELK1; FOXA1; FOXC1; FOXD3; FOXF2; FOXJ1; FOXJ2; FOXL1; GABPA; GABPB2; GFI1; HLF; HOXA4; MAZ; MECOM; MYB; NFIL3; NKX2-1; ONECUT1; PAX4; PPARA; PRRX2.
POGZ has its expression controlled by SP1; STAT1; TEAD1; TFDP1; TRAF4; VDR; VSX1.